N-terminal peptidyl-aspartic acid acetylation (GO:0017190)
Homo sapiens, miEAA, GO Annotations indirect mature

microRNAs (36):
- hsa-let-7b-5p
- hsa-miR-215-5p
- hsa-miR-193a-5p
- hsa-miR-550b-3p
- hsa-miR-1207-5p
- hsa-let-7g-5p
- hsa-miR-1182
- hsa-let-7c-5p
- hsa-miR-4763-3p
- hsa-miR-202-3p
- hsa-miR-4458
- hsa-let-7f-5p
- hsa-miR-1255a
- hsa-miR-526b-5p
- hsa-let-7i-5p
- hsa-miR-1827
- hsa-miR-578
- hsa-miR-1304-5p
- hsa-let-7d-5p
- hsa-miR-6893-5p
- hsa-miR-1255b-5p
- hsa-miR-98-5p
- hsa-miR-550a-3p
- hsa-miR-192-5p
- hsa-miR-940
- hsa-let-7e-5p
- hsa-miR-3664-5p
- hsa-miR-514a-5p
- hsa-let-7a-5p
- hsa-miR-4500
- hsa-miR-4714-5p
- hsa-miR-200c-5p
- hsa-miR-124-3p
- hsa-miR-6765-5p
- hsa-miR-513a-5p
- hsa-miR-6808-5p
